HCC-827
Homo sapiens, Harmonizome dataset COSMIC Cell Line Gene CNV Profiles

Set type: cell line
Association: gene-cell line associations by copy number variation of gene across cell lines
Measurement: copy number variation by microarray

High copy number (37):
- XPOT (exportin for tRNA)
- TBC1D30 (TBC1 domain family member 30)
- TBK1 (TANK binding kinase 1)
- RASSF3 (Ras association domain family member 3)
- LINC02389 (long independently transcribed non-coding RNA 2389)
- MIR548Z (microRNA 548z)
- TMEM170B (transmembrane protein 170B)
- MIR548C (microRNA 548c)
- GNS (glucosamine (N-acetyl)-6-sulfatase)
- ADTRP (androgen dependent TFPI regulating protein)
- PI15 (peptidase inhibitor 15)
- DTX3 (deltex E3 ubiquitin ligase 3)
- MIR2052 (microRNA 2052)
- FLJ39080
- MIR5681B (microRNA 5681b)
- MIR5681A (microRNA 5681a)
- JPH1 (junctophilin 1)
- PIP4K2C (phosphatidylinositol-5-phosphate 4-kinase type 2 gamma)
- GDAP1 (ganglioside induced differentiation associated protein 1)
- CDK4 (cyclin dependent kinase 4)
- SNORA67 (small nucleolar RNA, H/ACA box 67)
- SLC26A10P (solute carrier family 26 member 10, pseudogene)
- TSPAN31 (tetraspanin 31)
- AGAP2 (ArfGAP with GTPase domain, ankyrin repeat and PH domain 2)
- ARHGEF25 (Rho guanine nucleotide exchange factor 25)
- B4GALNT1 (beta-1,4-N-acetyl-galactosaminyltransferase 1)
- AGAP2-AS1 (AGAP2 antisense RNA 1)
- HPVC1
- VSTM2A (V-set and transmembrane domain containing 2A)
- VOPP1 (VOPP1 WW domain binding protein)
- LANCL2 (LanC like glutathione S-transferase 2)
- SEC61G (SEC61 translocon subunit gamma)
- EGFR-AS1 (EGFR antisense RNA 1)
- EGFR (epidermal growth factor receptor)
- KIF5A (kinesin family member 5A)
- OS9 (OS9 endoplasmic reticulum lectin)
- CRISPLD1 (cysteine rich secretory protein LCCL domain containing 1)

Low copy number (4):
- CHRFAM7A (CHRNA7 (exons 5-10) and FAM7A (exons A-E) fusion)
- LINC02249 (long independently transcribed non-coding RNA 2249)
- EEF1DP3 (eukaryotic translation elongation factor 1 delta pseudogene 3)
- ALG1L2 (ALG1 chitobiosyldiphosphodolichol beta-mannosyltransferase like 2)
